W-13 HYDROCHLORIDE
Homo sapiens, Probes & Drugs

Targets (5):
- CYP2D6 (cytochrome P450 family 2 subfamily D member 6 (gene/pseudogene)): biochemical pActivity 4.5
- CYP2C19 (cytochrome P450 family 2 subfamily C member 19): biochemical pActivity 8.6
- CYP3A4 (cytochrome P450 family 3 subfamily A member 4): biochemical pActivity 4.6
- CYP1A2 (cytochrome P450 family 1 subfamily A member 2): biochemical pActivity 4.4
- CYP2C9 (cytochrome P450 family 2 subfamily C member 9): biochemical pActivity 5.7
